Organism: Mus musculus
Source: Mouse Genome Informatics, Mammalian Phenotype annotations of single-gene genotypes
Further genes annotated only to more specific terms: 459

Genes whose perturbation gives this phenotype (277):
- 1700069L16Rik: 1700069L16Rik<em1(IMPC)Mbp>/1700069L16Rik<em1(IMPC)Mbp>
- Aadac: Aadac<em1(IMPC)Mbp>/Aadac<em1(IMPC)Mbp>
- Aadacl4: Aadacl4<em1(IMPC)Ccpcz>/Aadacl4<em1(IMPC)Ccpcz>
- Abca1: Abca1<tm1Wpfl>/Abca1<tm1Wpfl> PMID:10980140; Abca1<tm1Jdm>/Abca1<tm1Jdm> PMID:16691213
- Abca5: Abca5<em1(IMPC)Ccpcz>/Abca5<em1(IMPC)Ccpcz>
- Abl1: Abl1<m1>/Abl1<m1> PMID:2065353
- Ace2: Ace2<em1(IMPC)Ccpcz>/Ace2<em1(IMPC)Ccpcz>
- Adk: Adk<em1(IMPC)Ccpcz>/Adk<+>
- Adnp2: Adnp2<em3(IMPC)Tcp>/Adnp2<+>
- Agpat5: Agpat5<em1(IMPC)Ccpcz>/Agpat5<em1(IMPC)Ccpcz>
- Aim2: Aim2<em1(IMPC)Ccpcz>/Aim2<em1(IMPC)Ccpcz>
- Aire: Aire<tm2Mmat>/Aire<tm2Mmat> PMID:19015306; Aire<tm1Mmat>/Aire<tm2Mmat> PMID:19015306
- Ak7: Ak7<em1(IMPC)Ccpcz>/Ak7<+>
- Akt1: Akt1<tm1Nhy>/Akt1<tm1Nhy> PMID:11544177
- Amelx: Amelx<em1(IMPC)Ccpcz>/Y; Amelx<em1(IMPC)Ccpcz>/Amelx<em1(IMPC)Ccpcz>
- Angpt2: Angpt2<em1(IMPC)Mbp>/Angpt2<em1(IMPC)Mbp>
- Ano2: Ano2<em1(IMPC)Ccpcz>/Ano2<em1(IMPC)Ccpcz>
- Anxa1: Anxa1<em1(IMPC)Ccpcz>/Anxa1<em1(IMPC)Ccpcz>
- Apbb1ip: Apbb1ip<em1(IMPC)Ccpcz>/Apbb1ip<em1(IMPC)Ccpcz>
- Apobec1 (apolipoprotein B mRNA editing enzyme, catalytic polypeptide 1): Apobec1<em1(IMPC)Ccpcz>/Apobec1<em1(IMPC)Ccpcz>
- Arb2a: Arb2a<em2(IMPC)Ccpcz>/Arb2a<em2(IMPC)Ccpcz>
- Arg2: Arg2<em1(IMPC)Ccpcz>/Arg2<em1(IMPC)Ccpcz>
- Arl16: Arl16<em1(IMPC)Ccpcz>/Arl16<em1(IMPC)Ccpcz>
- Asah1: Asah1<tm1.2Geno>/Asah1<tm1.2Geno> PMID:29908121
- Asb1 (ankyrin repeat and SOCS box-containing 1): Asb1<em1(IMPC)Ccpcz>/Asb1<em1(IMPC)Ccpcz>
- Asb16: Asb16<em1(IMPC)Ccpcz>/Asb16<em1(IMPC)Ccpcz>
- Asb5: Asb5<em1(IMPC)Ccpcz>/Asb5<em1(IMPC)Ccpcz>
- Ascl5: Ascl5<em1(IMPC)Ccpcz>/Ascl5<em1(IMPC)Ccpcz>
- Asphd1 (aspartate beta-hydroxylase domain containing 1): Asphd1<em1(IMPC)Ccpcz>/Asphd1<em1(IMPC)Ccpcz>
- Asxl1: Asxl1<tm1Bc>/Asxl1<tm1Bc> PMID:19861679
- Atcay: Atcay<ji>/Atcay<ji>
- Atp11a: Atp11a<tm1a(KOMP)Wtsi>/Atp11a<tm1a(KOMP)Wtsi>
- Atp1a1 (ATPase, Na+/K+ transporting, alpha 1 polypeptide): Atp1a1<em1(IMPC)Ccpcz>/Atp1a1<+>
- b2b3260.2Clo: b2b3260.2Clo/b2b3260.2Clo
- b2b3260Clo: b2b3260Clo/b2b3260Clo
- Babam1: Babam1<em1(IMPC)Ccpcz>/Babam1<em1(IMPC)Ccpcz>
- Bbs12: Bbs12<em1(IMPC)Ccpcz>/Bbs12<+>
- Bcl2: Bcl2<tm1Sjk>/Bcl2<tm1Sjk> PMID:8402909
- Braf: Braf<tm1Bbd>/Braf<+> PMID:21383153
- Btbd18: Btbd18<em1(IMPC)Ccpcz>/Btbd18<em1(IMPC)Ccpcz>
- Btbd7: Btbd7<em1(IMPC)Ccpcz>/Btbd7<em1(IMPC)Ccpcz>
- Ca6: Car6<em1(IMPC)Ccpcz>/Car6<em1(IMPC)Ccpcz>
- Cabin1 (calcineurin binding protein 1): Cabin1<em1(IMPC)Ccpcz>/Cabin1<+>
- Cactin: Cactin<em1(IMPC)Ccpcz>/Cactin<+>
- Calb1: Calb1<em1(IMPC)Ccpcz>/Calb1<em1(IMPC)Ccpcz>
- Camk4: Camk4<em1(IMPC)Ccpcz>/Camk4<em1(IMPC)Ccpcz>
- Canx: Canx<em1(IMPC)Ccpcz>/Canx<+>; Canx<em1(IMPC)Ccpcz>/Canx<em1(IMPC)Ccpcz>
- Card11: Card11<em1(IMPC)Ccpcz>/Card11<em1(IMPC)Ccpcz>
- Casp14: Casp14<em1(IMPC)Ccpcz>/Casp14<em1(IMPC)Ccpcz>
- Cbfb: Cbfb<tm2.1Spe>/Cbfb<tm2.1Spe> PMID:16940420; Cbfb<tm1Spe>/Cbfb<tm2.1Spe> PMID:16940420
- Cbl: Cbl<tm2Wlan>/Cbl<tm2Wlan> PMID:16211006; Cbl<tm1Ddlb>/Cbl<tm2Wlan> PMID:16211006
- Ccdc198: Ccdc198<em1(IMPC)Ccpcz>/Ccdc198<em1(IMPC)Ccpcz>
- Ccl28: Ccl28<em1(IMPC)Ccpcz>/Ccl28<em1(IMPC)Ccpcz>
- Ccr3: Ccr3<em1(IMPC)Ccpcz>/Ccr3<em1(IMPC)Ccpcz>
- Cd38: Cd38<em1(IMPC)Ccpcz>/Cd38<em1(IMPC)Ccpcz>
- Cd3e: Cd3e<m1Btlr>/Cd3e<m1Btlr>
- Cdk6: Cdk6<tm1Bbd>/Cdk6<tm1Bbd> PMID:15315761
- Cdkn1b: Cdkn1b<tm1Mlf>/Cdkn1b<tm1Mlf> PMID:8646781
- Cer1: Cer1<em1(IMPC)Ccpcz>/Cer1<em1(IMPC)Ccpcz>
- Chst11: Chst11<tm1a(KOMP)Wtsi>/Chst11<tm1a(KOMP)Wtsi>
- Chst2: Chst2<em1(IMPC)Mbp>/Chst2<em1(IMPC)Mbp>
- Chuk: Chuk<em1(IMPC)Ccpcz>/Chuk<+>
- Churc1: Churc1<tm1b(EUCOMM)Wtsi>/Churc1<tm1b(EUCOMM)Wtsi>
- Cimap1b: Cimap1b<em1(IMPC)Ccpcz>/Cimap1b<em1(IMPC)Ccpcz>
- Clec4d: Clec4d<tm1.1Shoy>/Clec4d<tm1.1Shoy> PMID:23602766
- Clec5a: Clec5a<em1(IMPC)Mbp>/Clec5a<em1(IMPC)Mbp>
- Clnk: Clnk<em1(IMPC)Ccpcz>/Clnk<em1(IMPC)Ccpcz>
- Clock: Clock<em1(IMPC)Ccpcz>/Clock<em1(IMPC)Ccpcz>
- Cngb3: Cngb3<em1(IMPC)Ccpcz>/Cngb3<em1(IMPC)Ccpcz>
- Cobl: Cobl<em1(IMPC)Ccpcz>/Cobl<em1(IMPC)Ccpcz>
- Cobll1: Cobll1<em1(IMPC)Ccpcz>/Cobll1<em1(IMPC)Ccpcz>
- Cops8: Cops8<em1(IMPC)Ccpcz>/Cops8<+>
- Crx: Crx<em1(IMPC)Ccpcz>/Crx<em1(IMPC)Ccpcz>
- Ctla4: Ctla4<tm1All>/Ctla4<tm1All> PMID:9256476
- Ctsl: Ctsl<nkt>/Ctsl<nkt> PMID:15905545
- Cul9: Cul9<em1(IMPC)Ccpcz>/Cul9<em1(IMPC)Ccpcz>
- Cxcr4 (C-X-C motif chemokine receptor 4): Cxcr4<tm1.1Bala>/Cxcr4<+> PMID:22438253
- Dcaf15: Dcaf15<tm1a(EUCOMM)Hmgu>/Dcaf15<tm1a(EUCOMM)Hmgu>
- Dck: Dck<tm1.1Radu>/Dck<tm1.1Radu> PMID:20080663
- Ddb1: Ddb1<em1(IMPC)Ccpcz>/Ddb1<+>
- Del(7)Tyr<c-3H>: Del(7)Tyr<c-3H>/Del(7)Tyr<c-3H> PMID:4296364
- Dnase2a: Dnase2a<tm1Osa>/Dnase2a<tm1Osa> PMID:12524536
- Dtx4: Dtx4<em1(IMPC)Ccpcz>/Dtx4<+>
- Ecscr: Ecscr<tm1.1(KOMP)Vlcg>/Ecscr<tm1.1(KOMP)Vlcg>
- Enpp1: Enpp1<em1(IMPC)Ccpcz>/Enpp1<em1(IMPC)Ccpcz>
- Ets1: Ets1<tm1.1Dds>/Ets1<tm1.1Dds> PMID:17339335; Ets1<tm1.1Dds>/Ets1<+> PMID:17339335
- Fam120c: Fam120c<em1(IMPC)Ccpcz>/Fam120c<em1(IMPC)Ccpcz>
- Fam124a: Fam124a<em1(IMPC)Ccpcz>/Fam124a<em1(IMPC)Ccpcz>
- Fam161b: Fam161b<em1(IMPC)Ccpcz>/Fam161b<em1(IMPC)Ccpcz>
- Fam167a: Fam167a<em1(IMPC)Ccpcz>/Fam167a<em1(IMPC)Ccpcz>
- Fam185a: Fam185a<em1(IMPC)Ccpcz>/Fam185a<em1(IMPC)Ccpcz>
- Fam219a (family with sequence similarity 219, member A): Fam219a<em1(IMPC)Ccpcz>/Fam219a<em1(IMPC)Ccpcz>
- Fam227b: Fam227b<em1(IMPC)Ccpcz>/Fam227b<em1(IMPC)Ccpcz>
- Fam53a: Fam53a<em1(IMPC)Ccpcz>/Fam53a<em1(IMPC)Ccpcz>
- Fam81a: Fam81a<em1(IMPC)Ccpcz>/Fam81a<em1(IMPC)Ccpcz>
- Fat3: Fat3<em1(IMPC)Ccpcz>/Fat3<em1(IMPC)Ccpcz>
- Fbxo25: Fbxo25<em1(IMPC)Ccpcz>/Fbxo25<em1(IMPC)Ccpcz>
- Fbxw16: Fbxw16<em1(IMPC)Ccpcz>/Fbxw16<+>
- Fbxw18: Fbxw18<em1(IMPC)Ccpcz>/Fbxw18<+>
- Fbxw20: Fbxw20<em1(IMPC)Ccpcz>/Fbxw20<em1(IMPC)Ccpcz>
- Fbxw25 (F-box and WD-40 domain protein 25): Fbxw25<em1(IMPC)Ccpcz>/Fbxw25<em1(IMPC)Ccpcz>
- Fgf20: Fgf20<em1(IMPC)Ccpcz>/Fgf20<em1(IMPC)Ccpcz>
- Fhip2b: Fhip2b<em1(IMPC)Ccpcz>/Fhip2b<em1(IMPC)Ccpcz>
- fm: fm/fm
- Fmo3: Fmo3<em1(IMPC)Mbp>/Fmo3<em1(IMPC)Mbp>
- Fnip1: Fnip1<em1(IMPC)Ccpcz>/Fnip1<em1(IMPC)Ccpcz>; Fnip1<em1(IMPC)Ccpcz>/Fnip1<+>
- Foxn1: Foxn1<tm1Tbo>/Foxn1<tm1Tbo> PMID:8629026; Foxn1<nu>/Foxn1<nu> PMID:5493276; Foxn1<nu>/Foxn1<+> PMID:6698273; 1 more
- Foxp3: Foxp3<sf>/Y PMID:2053595
- Gabra5: Gabra5<em1(IMPC)Ccpcz>/Gabra5<em1(IMPC)Ccpcz>
- Gak (cyclin G associated kinase): Gak<em1(IMPC)Ccpcz>/Gak<+>
- Garin1a: Garin1a<em1(IMPC)Ccpcz>/Garin1a<em1(IMPC)Ccpcz>
- Garin1b: Garin1b<em1(IMPC)Ccpcz>/Garin1b<em1(IMPC)Ccpcz>
- Garin2: Garin2<em1(IMPC)Ccpcz>/Garin2<em1(IMPC)Ccpcz>
- Gdap1: Gdap1<tm2b(KOMP)Wtsi>/Gdap1<tm2b(KOMP)Wtsi>
- Gdf6: Gdf6<em1(IMPC)Ccpcz>/Gdf6<+>
- Gin1: Gin1<em1(IMPC)Mbp>/Gin1<em1(IMPC)Mbp>
- Gm5148: Gm5148<em1(IMPC)Ccpcz>/Gm5148<+>
- Gpr83: Gpr83<em1(IMPC)Ccpcz>/Gpr83<em1(IMPC)Ccpcz>
- Hcls1: Hcls1<em1(IMPC)Ccpcz>/Hcls1<em1(IMPC)Ccpcz>
- Hhat: Hhat<em1(IMPC)Ccpcz>/Hhat<+>
- Hormad2: Hormad2<em1(IMPC)Ccpcz>/Hormad2<em1(IMPC)Ccpcz>
- Htra2: Htra2<mnd2>/Htra2<mnd2> PMID:8325640
- Igh: Igh<tm1(PAX5)Mbu>/Igh<tm1(PAX5)Mbu> PMID:16968900; Igh<tm1(PAX5)Mbu>/Igh<+> PMID:16968900
- Ikzf1: Ikzf1<tm1Kge>/Ikzf1<tm1Kge> PMID:7923373
- Irak4: Irak4<em1(IMPC)Ccpcz>/Irak4<em1(IMPC)Ccpcz>
- Irf4: Irf4<em1(IMPC)Mbp>/Irf4<em1(IMPC)Mbp>
- Ism1: Ism1<em1(IMPC)Ccpcz>/Ism1<em1(IMPC)Ccpcz>
- Itgb6: Itgb6<em1(IMPC)Ccpcz>/Itgb6<em1(IMPC)Ccpcz>
- Jag2 (jagged 2): Jag2<tm1Grid>/Jag2<tm1Grid> PMID:9531541
- Jak3: Jak3<X887Y>/Jak3<X887Y> PMID:16878135
- Kbtbd3: Kbtbd3<em1(IMPC)Ccpcz>/Kbtbd3<em1(IMPC)Ccpcz>
- Kcnn4: Kcnn4<em1(IMPC)Ccpcz>/Kcnn4<em1(IMPC)Ccpcz>
- Kif16b: Kif16b<em1(IMPC)Ccpcz>/Kif16b<em1(IMPC)Ccpcz>
- Klhl1: Klhl1<em1(IMPC)Ccpcz>/Klhl1<em1(IMPC)Ccpcz>
- Klhl6: Klhl6<em1(IMPC)Ccpcz>/Klhl6<em1(IMPC)Ccpcz>
- Klk10: Klk10<em1(IMPC)Ccpcz>/Klk10<em1(IMPC)Ccpcz>
- Klk11: Klk11<em1(IMPC)Ccpcz>/Klk11<em1(IMPC)Ccpcz>
- Krt1: Krt1<em1(IMPC)Ccpcz>/Krt1<em1(IMPC)Ccpcz>
- Krt27: Krt27<em1(IMPC)Ccpcz>/Krt27<em1(IMPC)Ccpcz>
- Krt33a: Krt33a<em1(IMPC)Ccpcz>/Krt33a<em1(IMPC)Ccpcz>
- Krt33b: Krt33b<em1(IMPC)Ccpcz>/Krt33b<em1(IMPC)Ccpcz>
- Krt34: Krt34<em1(IMPC)Ccpcz>/Krt34<em1(IMPC)Ccpcz>
- Krt72: Krt72<em1(IMPC)Ccpcz>/Krt72<em1(IMPC)Ccpcz>
- Krtap7-1: Krtap7-1<em1(IMPC)Ccpcz>/Krtap7-1<em1(IMPC)Ccpcz>
- Krtap9-5: Krtap9-5<em1(IMPC)Ccpcz>/Krtap9-5<em1(IMPC)Ccpcz>
- Lamp2 (lysosomal-associated membrane protein 2): Lamp2<tm1Psa>/Lamp2<tm1Psa> PMID:10972293
- Lck: Lck<tm1.1Litt>/Lck<tm1.1Litt> PMID:19668367
- Lgr6: Lgr6<em1(IMPC)Ccpcz>/Lgr6<em1(IMPC)Ccpcz>
- Lhx5: Lhx5<em1(IMPC)Ccpcz>/Lhx5<+>
- Lig4: Lig4<tm2.1Fwa>/Lig4<tm2.1Fwa> PMID:20133615
- Lrig3: Lrig3<em1(IMPC)Ccpcz>/Lrig3<em1(IMPC)Ccpcz>
- Lrrc17 (leucine rich repeat containing 17): Lrrc17<em1(IMPC)Ccpcz>/Lrrc17<em1(IMPC)Ccpcz>
- Lrrc8a: Lrrc8a<tm1.1Geha>/Lrrc8a<tm1.1Geha> PMID:24752297
- Macroh2a2: Macroh2a2<em1(IMPC)Hmgu>/Macroh2a2<em1(IMPC)Hmgu>
- Map3k14: Map3k14<tm1Rds>/Map3k14<tm1Rds> PMID:11251123
- Mapkapk3: Mapkapk3<em1(IMPC)Ccpcz>/Mapkapk3<em1(IMPC)Ccpcz>
- Marchf3: Marchf3<tm1b(EUCOMM)Hmgu>/Marchf3<tm1b(EUCOMM)Hmgu>
- Marveld3: Marveld3<em1(IMPC)Ccpcz>/Marveld3<em1(IMPC)Ccpcz>
- Meis3: Meis3<tm1b(EUCOMM)Hmgu>/Meis3<tm1b(EUCOMM)Hmgu>
- Mfng: Mfng<em1(IMPC)Ccpcz>/Mfng<em1(IMPC)Ccpcz>
- Minar1: Minar1<em1(IMPC)Tcp>/Minar1<em1(IMPC)Tcp>
- Mmp13: Mmp13<em1(IMPC)Ccpcz>/Mmp13<em1(IMPC)Ccpcz>
- Mmp20: Mmp20<em1(IMPC)Ccpcz>/Mmp20<em1(IMPC)Ccpcz>
- Mpl: Mpl<em1(IMPC)Ccpcz>/Mpl<em1(IMPC)Ccpcz>
- Mtap: Mtap<em1(IMPC)Mbp>/Mtap<+>
- Mybphl: Mybphl<tm1b(KOMP)Wtsi>/Mybphl<tm1b(KOMP)Wtsi>
- Naa38 (N(alpha)-acetyltransferase 38, NatC auxiliary subunit): Naa38<em1(IMPC)Ccpcz>/Naa38<+>
- Nfam1: Nfam1<em1(IMPC)Ccpcz>/Nfam1<em1(IMPC)Ccpcz>
- Nfe2l2: Nfe2l2<em1(IMPC)Ccpcz>/Nfe2l2<em1(IMPC)Ccpcz>
- Nfil3: Nfil3<tm1.1(KOMP)Vlcg>/Nfil3<tm1.1(KOMP)Vlcg>
- Niban3 (niban apoptosis regulator 3): Niban3<em1(IMPC)Mbp>/Niban3<em1(IMPC)Mbp>
- Noxa1: Noxa1<em1(IMPC)Ccpcz>/Noxa1<em1(IMPC)Ccpcz>
- Nras: Nras<tm1.1Emfu>/Nras<tm1.1Emfu> PMID:22876308
- Nuggc: Nuggc<em1(IMPC)Ccpcz>/Nuggc<em1(IMPC)Ccpcz>
- Nxnl2: Nxnl2<em1(IMPC)Ccpcz>/Nxnl2<+>; Nxnl2<em1(IMPC)Ccpcz>/Nxnl2<em1(IMPC)Ccpcz>
- Oas1c: Oas1c<em1(IMPC)Ccpcz>/Oas1c<em1(IMPC)Ccpcz>
- Odaph: Odaph<em1(IMPC)Ccpcz>/Odaph<em1(IMPC)Ccpcz>
- Otop1: Otop1<em1(IMPC)Ccpcz>/Otop1<em1(IMPC)Ccpcz>
- Pabir2: Pabir2<em1(IMPC)Ccpcz>/Y; Pabir2<em1(IMPC)Ccpcz>/Pabir2<em1(IMPC)Ccpcz>
- Pax3 (paired box 3): Pax3<Sp-1H>/Pax3<Sp-1H> PMID:2619088
- Pfdn1: Pfdn1<Gt(GTR1.3)1Rul>/Pfdn1<Gt(GTR1.3)1Rul> PMID:18566413
- Pgc: Pgc<em1(IMPC)Ccpcz>/Pgc<em1(IMPC)Ccpcz>
- Pglyrp4: Pglyrp4<em1(IMPC)Ccpcz>/Pglyrp4<em1(IMPC)Ccpcz>
- Pikfyve: Pikfyve<Gt(AT0926)Wtsi>/Pikfyve<Gt(AT0926)Wtsi> PMID:23047693
- Pla2g5: Pla2g5<em1(IMPC)Ccpcz>/Pla2g5<em1(IMPC)Ccpcz>
- Plppr5: Plppr5<em1(IMPC)Ccpcz>/Plppr5<em1(IMPC)Ccpcz>
- Pole4: Pole4<tm1(KOMP)Vlcg>/Pole4<tm1(KOMP)Vlcg> PMID:29754823
- Ppp4r3b: Ppp4r3b<tm1b(EUCOMM)Hmgu>/Ppp4r3b<tm1b(EUCOMM)Hmgu>
- Prdm8: Prdm8<em1(IMPC)Wtsi>/Prdm8<em1(IMPC)Wtsi>; Prdm8<em1(IMPC)Wtsi>/Prdm8<+>
- Prkdc: Prkdc<Tg(INS-PDE2)5-1Lmb>/? PMID:10805749; Prkdc<scid>/Prkdc<scid> PMID:6823332; Prkdc<scid>/Prkdc<scid> PMID:8806787
- Proser2: Proser2<em1(IMPC)Ccpcz>/Proser2<em1(IMPC)Ccpcz>
- Prss12: Prss12<em1(IMPC)Ccpcz>/Prss12<em1(IMPC)Ccpcz>
- Prss21: Prss21<em1(IMPC)Ccpcz>/Prss21<+>
- Prss33: Prss33<em1(IMPC)Ccpcz>/Prss33<em1(IMPC)Ccpcz>
- Prss35: Prss35<em1(IMPC)Ccpcz>/Prss35<em1(IMPC)Ccpcz>
- Prss47: Prss47<em1(IMPC)Ccpcz>/Prss47<em1(IMPC)Ccpcz>
- Prss48: Prss48<em1(IMPC)Ccpcz>/Prss48<em1(IMPC)Ccpcz>
- Prss54: Prss54<em1(IMPC)Ccpcz>/Prss54<em1(IMPC)Ccpcz>
- Prss55 (serine protease 55): Prss55<em1(IMPC)Ccpcz>/Prss55<em1(IMPC)Ccpcz>
- Prss57: Prss57<em1(IMPC)Ccpcz>/Prss57<em1(IMPC)Ccpcz>
- Psen2: Psen2<em1(IMPC)Ccpcz>/Psen2<em1(IMPC)Ccpcz>
- Psmb11 (proteasome (prosome, macropain) subunit, beta type, 11): Psmb11<em1(IMPC)Ccpcz>/Psmb11<em1(IMPC)Ccpcz>
- Psph: Psph<tm1a(EUCOMM)Hmgu>/Psph<tm1a(EUCOMM)Hmgu>
- Pstpip1: Pstpip1<em1(IMPC)Ccpcz>/Pstpip1<em1(IMPC)Ccpcz>
- Ptgis: Ptgis<em1(IMPC)Mbp>/Ptgis<em1(IMPC)Mbp>
- Pth1r (parathyroid hormone 1 receptor): Pth1r<tm1a(EUCOMM)Hmgu>/Pth1r<tm1a(EUCOMM)Hmgu>
- Ptpn22: Ptpn22<tm1.1Draw>/Ptpn22<tm1.1Draw> PMID:23619366; Ptpn22<tm1.1Draw>/Ptpn22<+> PMID:23619366
- Ptpn6: Ptpn6<me>/Ptpn6<me> PMID:1184950
- Ptprz1: Ptprz1<em1(IMPC)Ccpcz>/Ptprz1<em1(IMPC)Ccpcz>
- Pura: Pura<tm1Kkh>/Pura<tm1Kkh> PMID:12972605
- Rad50: Rad50<tm2Jpt>/Rad50<tm2Jpt> PMID:12208847
- Rag2: Rag2<tm1Avla>/Rag2<tm1Avla> PMID:17476358
- Rap1gds1: Rap1gds1<tm1Ytk>/Rap1gds1<tm1Ytk> PMID:10793158
- Rffl: Rffl<em1(IMPC)Ccpcz>/Rffl<em1(IMPC)Ccpcz>
- Rhag: Rhag<em1(IMPC)Ccpcz>/Rhag<em1(IMPC)Ccpcz>
- Ripk1: Ripk1<tm1Led>/Ripk1<tm1Led> PMID:9529147
- Rlim: Rlim<em1(IMPC)Rbrc>/Rlim<+>
- Rnasel: Rnasel<tm1Slvm>/Rnasel<tm1Slvm> PMID:9351818
- Rnf148: Rnf148<em1(IMPC)Ccpcz>/Rnf148<em1(IMPC)Ccpcz>
- Rnf168: Rnf168<tm2b(EUCOMM)Hmgu>/Rnf168<tm2b(EUCOMM)Hmgu>
- Rnf208: Rnf208<em1(IMPC)Ccpcz>/Rnf208<em1(IMPC)Ccpcz>
- Rnf223: Rnf223<em1(IMPC)Ccpcz>/Rnf223<em1(IMPC)Ccpcz>
- Rnf5: Rnf5<tm1.1(KOMP)Vlcg>/Rnf5<+>
- Ror1: Ror1<em1(IMPC)Ccpcz>/Ror1<+>
- Rpap3: Rpap3<em1(IMPC)Mbp>/Rpap3<+>
- Rras2: Rras2<em1(IMPC)Ccpcz>/Rras2<em1(IMPC)Ccpcz>
- Sack1d: Fam83d<em1(IMPC)Ccpcz>/Fam83d<em1(IMPC)Ccpcz>
- Sall3: Sall3<tm1.1(KOMP)Mbp>/Sall3<+>
- Scel: Scel<em1(IMPC)Ccpcz>/Scel<em1(IMPC)Ccpcz>
- Setd5: Setd5<tm1a(EUCOMM)Wtsi>/Setd5<+>
- Shisal1: Shisal1<em1(IMPC)Ccpcz>/Shisal1<em1(IMPC)Ccpcz>
- Slc29a3: Slc29a3<em1(IMPC)Mbp>/Slc29a3<em1(IMPC)Mbp>
- Slc38a7: Slc38a7<em1(IMPC)Ccpcz>/Slc38a7<em1(IMPC)Ccpcz>
- Smad7: Smad7<Gt(YHC053)Byg>/Smad7<Gt(YHC053)Byg> PMID:23011393
- Sox14: Sox14<em1(IMPC)Ccpcz>/Sox14<+>; Sox14<em1(IMPC)Ccpcz>/Sox14<em1(IMPC)Ccpcz>
- Spata31f3: Spata31f3<em1(IMPC)Ccpcz>/Spata31f3<em1(IMPC)Ccpcz>
- Spink13: Spink13<em1(IMPC)Ccpcz>/Spink13<em1(IMPC)Ccpcz>
- Spns2: Spns2<tm1Tni>/Spns2<tm1Tni> PMID:22723910
- Spred1: Spred1<em1(IMPC)Ccpcz>/Spred1<em1(IMPC)Ccpcz>
- Spryd4: Spryd4<em1(IMPC)Ccpcz>/Spryd4<em1(IMPC)Ccpcz>
- Ssr2: Ssr2<tm1b(EUCOMM)Wtsi>/Ssr2<tm1b(EUCOMM)Wtsi>
- Stx7: Stx7<em1(IMPC)Rbrc>/Stx7<em1(IMPC)Rbrc>
- Sult1a1: Sult1a1<em1(IMPC)Ccpcz>/Sult1a1<em1(IMPC)Ccpcz>
- Syngr1: Syngr1<em1(IMPC)Ccpcz>/Syngr1<em1(IMPC)Ccpcz>
- t: t<AE5>/t<AE5> PMID:1003081
- Tcaf2: Tcaf2<em1(IMPC)Ccpcz>/Tcaf2<em1(IMPC)Ccpcz>
- Tekt1: Tekt1<em1(IMPC)Ccpcz>/Tekt1<em1(IMPC)Ccpcz>
- Terb1: Terb1<tm1b(KOMP)Mbp>/Terb1<+>
- Tespa1: Tespa1<tm1Smoc>/Tespa1<tm1Smoc> PMID:22561606
- Tgm2: Tgm2<tm1Gml>/Tgm2<tm1Gml> PMID:16691213
- Thoc1: Thoc1<em1(IMPC)Ccpcz>/Thoc1<+>
- Tkfc: Tkfc<em1(IMPC)Ccpcz>/Tkfc<em1(IMPC)Ccpcz>
- Tle4 (transducin-like enhancer of split 4): Tle4<tm1.2Dasw>/Tle4<tm1.2Dasw> PMID:25153823
- Tmem248: Tmem248<tm1.1(KOMP)Vlcg>/Tmem248<tm1.1(KOMP)Vlcg>
- Tmprss2: Tmprss2<em1(IMPC)Ccpcz>/Tmprss2<em1(IMPC)Ccpcz>
- Tppp3: Tppp3<em1(IMPC)Ccpcz>/Tppp3<+>
- Trabd2b: Trabd2b<em2(IMPC)Ccpcz>/Trabd2b<em2(IMPC)Ccpcz>
- Trex1: Trex1<em1(IMPC)Ccpcz>/Trex1<em1(IMPC)Ccpcz>
- Trp53: Trp53<tm1.1Manf>/Trp53<tm1.1Manf> PMID:24013501
- Tsc1: Tsc1<em1(IMPC)Ccpcz>/Tsc1<+>
- Twist2: Twist2<tm1(cre)Dor>/Twist2<tm1(cre)Dor> PMID:12553906
- Tyro3: Tyro3<em1(IMPC)Ccpcz>/Tyro3<em1(IMPC)Ccpcz>
- Ubd: Ubd<tm1b(EUCOMM)Wtsi>/Ubd<tm1b(EUCOMM)Wtsi>
- Ube2n: Ube2n<em1(IMPC)Ccpcz>/Ube2n<+>
- Ubl4b: Ubl4b<em1(IMPC)Ccpcz>/Ubl4b<em1(IMPC)Ccpcz>
- Vamp4: Vamp4<em1(IMPC)Ccpcz>/Vamp4<em1(IMPC)Ccpcz>
- Vegfa: Vegfa<tm1Pec>/Vegfa<tm1Pec> PMID:12539040
- Vegfd: Vegfd<em1(IMPC)Ccpcz>/Vegfd<em1(IMPC)Ccpcz>
- Vnn3 (vanin 3): Vnn3<em1(IMPC)Ccpcz>/Vnn3<em1(IMPC)Ccpcz>
- Wipf1: Wipf1<tm1Geha>/Wipf1<tm1Geha> PMID:17086554
- Xpnpep1: Xpnpep1<tm1a(KOMP)Wtsi>/Xpnpep1<tm1a(KOMP)Wtsi>
- Xrcc5: Xrcc5<em1(IMPC)Ccpcz>/Xrcc5<em1(IMPC)Ccpcz>
- Ythdf3: Ythdf3<em1(IMPC)Mbp>/Ythdf3<em1(IMPC)Mbp>
- Zbtb1: Zbtb1<m1Btlr>/Zbtb1<m1Btlr> PMID:22201126
- Zc2hc1c: Zc2hc1c<em1(IMPC)Ccpcz>/Zc2hc1c<em1(IMPC)Ccpcz>
- Zc3h11a: Zc3h11a<em1(IMPC)Mbp>/Zc3h11a<+>
- Zfat: Zfat<em1(IMPC)Ccpcz>/Zfat<+>

Phenotype: abnormal thymus morphology
any structural anomaly of the primary lymphoid organ that is required for maturation of T cells and secretion of thymosins, hormones that stimulate the development of antibodies; the thymus also stimulates the production of certain pituitary gland hormones that promote growth and sexual maturation
Identifier: MP:0000703
Synonyms: abnormal thymic morphology; abnormal thymus structure
Parent terms: is a abnormal hematopoietic system morphology/development; is a abnormal immune system organ morphology; is a abnormal endocrine gland morphology
Child terms with annotated genes: abnormal thymus development (17); athymia (17); increased thymocyte number (33); decreased thymocyte number (125); abnormal thymus size (576); abnormal thymus lobule morphology (76); abnormal thymus capsule morphology (1); ectopic thymus (8); abnormal thymus cell ratio (19); abnormal thymus epithelium morphology (12); increased thymus tumor incidence (58); abnormal thymus topology (12); thymus cyst (4)
